Organism: Homo sapiens
Source: ChEA3 tissue library, endocrine glands
Content: genes co-expressed with the factor in samples of this tissue

Co-expressed genes (300):
MCL1, IER2, ICE2P1, JUNB, CCN1, CSRNP1, EGR1, RPL21P133, KRASP1, ARRDC4, MTNR1A, RP11-340I6.6, KLF10, SLC25A25, RP11-707O23.5, CNNM4, FOS, NRARP, HBP1, ZNF441, SOCS3, SH3RF1, WEE1, KLF2, TET1P1,
ZBTB2, TRIML1, TRAF4, RBM48P1, RP11-693N9.2, SLC19A2, NBPF26, AC009541.1, RP11-335E8.1, EPHA5, CDR2, USP36, ZNF433, DUSP1, GMEB2, KMT5A, FERMT2, NR4A1, PNRC2, PDHA1P1, PTGS2, ATF3, CRY2, PBX4, RP11-1070B7.2,
ZSWIM4, NUMB, RP13-228J13.6, RPL21P121, KRT18P52, ARL5B, SUCLA2P2, TPPP, RAB8B, COQ10BP2, ERF, GLULP6, ELL, RP11-486B10.4, MAGEA1, TXNIP, GPR3, MRPL49P2, AC024162.2, KCTD7, AC002075.3, PLEKHO2, SYNJ1, NDUFAF4P2, CALCR,
B3GNT5, RBM33, PHF8, PRL, TRIP6, LUC7L2, RP11-447G11.1, MARK2P8, TRMT61A, MAGEA9B, RP11-59E19.3, MXD1, RHOB, RP11-761N21.2, ENTREP1, PPP1R15A, RPS3AP32, RAD17P2, BRAF, AC005776.1, C3orf85, CLCF1, H4C12, RP11-272L13.4, EGR2,
H2AC7, RCOR1, ZSWIM6, NBPF19, RP11-673E1.3, HIVEP2, DPT, H2AC15, CELF1, KLHL26, RP11-1070B7.3, FOSB, GOLGA8J, NR3C1, GPRC5A, MAGEA3, MSANTD2, RP11-235P11.1, SPAG9, RABGAP1, MAGEA2, CFHR3, AC073091.2, DYRK3, CLDND1,
ZNF627, RPRD1B, JUND, RP11-575G13.2, PPP1R12A, RP11-30H9.1, ZBTB34, SMAD7, GCNT7, ACKR3, FOXD1, NFYA, KDM6B, VCX3A, ZFP36, RP11-403B2.10, ZFYVE1, ZNF316, KANSL1, TIPARP, RPL18AP2, RP11-63K6.1, CTD-2102P23.1, COX7BP1, SMCR8,
ZNF300, DRC2, SLC39A14, TOB2, CYTH3, ZDHHC18, MTND5P26, EFNB2, HPRT1P1, ZNF787, SP4, PPP1R15B, OTOGL, CTD-2540L5.9, KBTBD11-OT1, RP11-109N23.5, FHIP1B, CYTH1, ARL13B, RLF, MAGEA12, ZNF155, AC145212.2, ZNF700, MAGEA2B,
VEZF1, NCS1, RP11-18B3.2, CHD1, H2AC14, OR52E6, PLAGL2, RP11-225N10.3, CTBP2P8, CXADR, OGT, AMOTL2, RP11-601H16.1, RP11-959I15.1, PWWP2A, MTATP6P19, KDM6A, MAGT1, ILRUN, RBM15, NFIL3, MAFG, NBPF10, H2AC17, FMR1,
PXDC1, RP11-406H23.5, RP4-814D15.1, SQSTM1, GARRE1, SCAF8, ITPRIP, MOB2, PRDM2, TXNDC8, ZBTB26, CTC-498M16.3, FOXJ3, SYS1, KLF5, AFTPH, DYRK1A, CYB5D1, TNFAIP3, SERTAD1, ERRFI1, SFPQ, MTMR3, VPS37B, GPBP1L1,
ZNF672, ZSCAN18, ZNF887P, NFKBIZ, RORC, SRF, OR11N1P, HNRNPH1, TMEM59L, ZNF805, C3orf52, ZBTB11, HECTD2, FUBP1, NBPF14, PNRC2P1, RPL7P21, EGFL6, OR56B2, H4C4, ANKHD1, GAS2L3, RP11-560A7.1, NCR3LG1, LIMK2,
VEGFC, GOLGA8N, UHRF2, HMGB1P14, THAP12P3, MYH13, AC011242.5, ZNF649, MAGEC2, ZNF473, DOC2GP, BACH1, ADNP2, FBXL3, ZNF324, ZKSCAN8, H2AC11, RBM27, E2F3, TSC22D2, CKS1BP3, RBM12, GEM, RBM24, RP11-392O18.2,
ZNF17, CCNT2, HES4, LRIG1, MYSM1, H2AC16, VEGFA, RP11-374I15.1, NUP153, PAX8, OR52N5, NLRP1, HIGD2B, RASAL2, ZNF644, ELL2, HNRNPK, VDAC1P12, TNFSF9, JMJD7-PLA2G4B, ANO3, CCNT1, TRIB1, ARHGAP5, METRNL

Transcription factor: JUN (Jun proto-oncogene, AP-1 transcription factor subunit)
